Organism: Schizosaccharomyces pombe
Source: PomBase single-locus phenotype annotations

Genes whose perturbation gives this phenotype (12):
- cdt1 (DNA replication licensing factor Cdt1): cdt1+ (wild_type, Knockdown, microscopy) PMID:17531813
- mcm6 (MCM DNA helicase complex subunit Mcm6): mcm6delta::his3+ (disruption, Null, microscopy) PMID:9914167
- mcm4 (MCM DNA helicase complex subunit Mcm4): mcm4delta::his3+ (disruption, Null, microscopy) PMID:9914167
- mcm5 (MCM DNA helicase complex subunit Mcm5): mcm5delta::his3+ (disruption, Null, microscopy) PMID:9914167
- ser1 (phosphoserine aminotransferase): ser1delta (deletion, microscopy) PMID:25552606
- cdc22 (ribonucleoside reductase large subunit Cdc22): cdc22-M45 (unknown, Not assayed or wild type, microscopy) PMID:7768995
- cyr1 (adenylate cyclase): cyr1+ (wild_type, Overexpression, microscopy) PMID:1550959
- mms1 (E3 ubiquitin ligase complex subunit Mms1): mms1delta (deletion, microscopy) PMID:19819763
- cap1 (adenylyl cyclase-associated protein Cap1): cap1+ (wild_type, Overexpression, microscopy) PMID:1550959
- nup211 (nucleoporin nup211): nup211+ (wild_type, Knockdown, microscopy) PMID:39666777
- cut8 (nuclear proteasome tethering factor Cut8): cut8delta (deletion, cell growth assay) PMID:17178839
- mcm3 (MCM DNA helicase complex subunit Mcm3): mcm3delta::his3+ (disruption, Null, microscopy) PMID:9705504

Further genes annotated to more specific terms (79):
- cut9 (anaphase-promoting complex TPR lobe subcomplex subunit Cut9/Apc6)
- prp12 (U2 snRNP-associated protein)
- cdc24 (DNA replication protein Cdc24)
- apc13 (anaphase-promoting complex TPR lobe accessory factor Apc13)
- etd1 (Spg1-binding protein Etd1)
- cdc18 (MCM loader)
- cdc6 (DNA-directed DNA polymerase delta Cdc6)
- plo1 (Polo kinase Plo1)
- cwf15 (protein Cwf15)
- orc4 (origin recognition complex subunit Orc4)
- mob1 (Sid2-Mob1 kinase complex regulatory subunit Mob1)
- sid2 (serine/threonine protein kinase (NDR family) Sid2)
- nap1 (histone H2A-H2B chaperone Nap1)
- cdc23 (MCM-associated protein Mcm10)
- nuc2 (anaphase-promoting complex TPR lobe subcomplex subunit Apc3)
- par1 (serine/threonine protein phosphatase PP2A regulatory subunit B-56 Par1)
- fim1 (fimbrin)
- sid1 (PAK-like GC kinase Sid1)
- byr4 (two-component GAP Byr4)
- ppc89 (protein Ppc89)
- cut23 (anaphase-promoting complex TPR lobe subcomplex subunit Apc8)
- cdc10 (DNA-binding transcription factor, MBF transcription factor complex subunit Cdc10)
- cdc5 (splicing factor Cdc5)
- cdc11 (SIN component scaffold protein cdc11)
- cdc28 (ATP-dependent RNA helicase Cdc28)
- cdc7 (serine/threonine protein kinase SIN pathway Cdc7)
- cdc25 (protein tyrosine phosphatase Cdc25)
- top3 (DNA topoisomerase III)
- bgs1 (primary septum and spore wall linear 1,3-beta-glucan synthase catalytic subunit Bgs1)
- srk1 (MAPK-activated protein kinase Srk1)
- orc5 (origin recognition complex subunit Orc5)
- cdc17 (ATP-dependent DNA replication ligase Cdc17)
- alp4 (gamma tubulin complex GCP2 subunit Alp4)
- pkd2 (plasma membrane TRP-like calcium ion channel Pkd2)
- cdc15 (F-BAR domain protein Cdc15)
- imp1 (importin alpha family nuclear import signal receptor adaptor Imp1)
- mcl1 (DNA polymerase alpha accessory factor Mcl1)
- mis4 (adherin Mis4)
- spg1 (GTPase Spg1)
- rng2 (IQ motif containing GTPase activating protein)
- cdc4 (myosin II light chain cdc4)
- orc2 (origin recognition complex subunit Orc2)
- cdc2 (cyclin-dependent protein kinase Cdk1/Cdc2)
- cut15 (karyopherin alpha Cut15)
- sfh1 (RSC complex subunit Sfh1)
- dpb2 (DNA polymerase epsilon catalytic subunit B Dpb2)
- pol1 (DNA-directed DNA polymerase alpha catalytic subunit POL1)
- ain1 (alpha-actinin)
- smc6 (Smc5-6 complex SMC P-loop ATPase subunit Smc6)
- dfp1 (Hsk1-Dfp1 kinase complex regulatory subunit Dfp1)
- chk1 (protein kinase Chk1)
- cdc45 (DNA replication pre-initiation complex subunit Cdc45)
- cdc13 (G2/M B-type cyclin Cdc13)
- sid4 (SIN component scaffold protein Sid4)
- cds1 (replication checkpoint kinase cds1)
- cdc8 (tropomyosin)
- mcm7 (DNA replication licensing factor Mcm7)
- nda3 (beta-1 tubulin)
- tif1 (translation initiation factor eIF4A Tif1)
- rum1 (CDK inhibitor Rum1)
- ubc11 (ubiquitin-conjugating enzyme E2-C Ubc11)
- mcm2 (MCM DNA helicase complex subunit Mcm2)
- cdc1 (DNA-directed DNA polymerase delta subunit Cdc1)
- cdc14 (SIN component Cdc14)
- dma1 (mitotic spindle checkpoint ubiquitin ligase Dma1)
- spb70 (DNA-directed DNA polymerase alpha subunit Spb70)
- cdc27 (DNA polymerase delta subunit Cdc27)
- rng3 (UCS-domain protein Rng3)
- sds21 (serine/threonine protein phosphatase PP1 catalytic subunit Sds21)
- cdc12 (cytokinetic formin Cdc12)
- cdc20 (DNA polymerase epsilon catalytic subunit Cdc20)
- stg1 (SM22/transgelin-like actin-modulating protein Stg1)
- rad24 (14-3-3 protein Rad24)
- cdc3 (profilin)
- rad4 (BRCT domain protein Rad4)
- crm1 (karyopherin/importin beta family nuclear export signal receptor Crm1)
- orc1 (origin recognition complex subunit Orc1)
- hsk1 (Dbf4(Dfp1)-dependent protein kinase Hsk1)
- alp6 (gamma tubulin complex GCP3 subunit Alp6)

Phenotype: elongated aseptate vegetative cell
A cell phenotype observed in the vegetative growth phase of the life cycle in which a cell does not contain a septum and is elongated.
Identifier: FYPO:0000950
Synonyms: elongated aseptate cell during vegetative growth
Parent terms: is a aseptate; is a elongated vegetative cell
Child terms with annotated genes: inviable elongated vegetative cell with central constriction (3); elongated multinucleate aseptate vegetative cell (27); inviable elongated aseptate cell (68); elongated mononucleate aseptate vegetative cell (53)
